# transition metal ion transport (GO:0000041)

Organism: Danio rerio
Source: FishEnrichr library GO Biological Process 2018
Set type: genes annotated to a Gene Ontology biological process

Genes (36):
slc31a1 slc30a7 trpc4b slc30a10 tfa trpc6b slc40a1 trpc1 slc39a1 slc39a13 slc30a8 atp2c1 slc30a6 slc25a39 slc30a5 trpc7a trpc4a slc39a14 slc39a11 slc39a7 slc39a6 cox17 slc30a2 slc30a9 slc39a4
slc39a8 slc39a3 trpc2a trpc3 slc39a10 trpc5a slc39a9 trpc6a slc30a4 slc30a1a trpc2b
